Liddle syndrome 2
Homo sapiens, GenCC gene-disease validity submissions

Identifier: MONDO:0020854

Genes (1):
- SCNN1G (sodium channel epithelial 1 subunit gamma): moderate (autosomal dominant, Ambry Genetics); strong (autosomal dominant, Labcorp Genetics (formerly Invitae)) PMID:7550319 PMID:7777572; strong (autosomal dominant, Laboratory for Molecular Medicine); strong (autosomal dominant, PanelApp Australia) PMID:22207244 PMID:28484659
